Organism: Homo sapiens
Source: Enrichr library BioPlex 2017
Set type: proteins that physically interact with the named protein or belong to its complex
Resource: http://bioplex.hms.harvard.edu/

Genes (28):
- ACSM1 (acyl-CoA synthetase medium chain family member 1)
- ADIPOR1 (adiponectin receptor 1)
- AGPAT2 (1-acylglycerol-3-phosphate O-acyltransferase 2)
- APBA3 (amyloid beta precursor protein binding family A member 3)
- ATL3 (atlastin GTPase 3)
- ATP2B2 (ATPase plasma membrane Ca2+ transporting 2)
- CHCHD6 (coiled-coil-helix-coiled-coil-helix domain containing 6)
- FLVCR1 (FLVCR choline and heme transporter 1)
- FNDC3A (fibronectin type III domain containing 3A)
- GBP5 (guanylate binding protein 5)
- GJC1 (gap junction protein gamma 1)
- LPCAT3 (lysophosphatidylcholine acyltransferase 3)
- MFSD8 (major facilitator superfamily domain containing 8)
- MTX3 (metaxin 3)
- NOCT (nocturnin)
- PXMP2 (peroxisomal membrane protein 2)
- RAB21 (RAB21, member RAS oncogene family)
- SERINC1 (serine incorporator 1)
- SLC25A30 (solute carrier family 25 member 30)
- SLC25A46 (solute carrier family 25 member 46)
- SLC26A2 (solute carrier family 26 member 2)
- SLC29A1 (solute carrier family 29 member 1 (Augustine blood group))
- SLC38A12 (solute carrier family 38 member 12)
- SPPL3 (signal peptide peptidase like 3)
- SYNGR2 (synaptogyrin 2)
- TLCD4 (TLC domain containing 4)
- TMEM164 (transmembrane protein 164)
- TSPAN15 (tetraspanin 15)

Gene set: SLC22A16
